Apodemus alpicola: curated Gene Ontology annotations
Source: UniProt-GOA
Evidence codes: ISS sequence or structural similarity

mitochondrial inner membrane (cellular component, GO:0005743)
- MT-CYB (Cytochrome b): located in, ISS
